# cell growth mode switching, budding to filamentous

Organism: Candida albicans SC5314
Source: Gene Ontology annotations
Aspect: biological process
Evidence codes: IMP mutant phenotype

The process in which a cell switches from growing as a round budding cell to growing as a filament (elongated cells attached end-to-end). An example of this is the yeast-hyphal transition of Candida albicans.

Genes annotated directly (16):
- CDC42 (Rho family GTPase): acts upstream of or within, IMP PMID:12582118; IMP PMID:12455975
- SUV3 (ATP-dependent RNA helicase): acts upstream of or within, IMP PMID:20223293
- ERG1 (squalene monooxygenase): acts upstream of or within, IMP PMID:16246085
- IPT1 (inositolphosphotransferase): acts upstream of or within, IMP PMID:16246085
- ERG11 (sterol 14-demethylase): acts upstream of or within, IMP PMID:16246085
- CDC24 (Rho family guanine nucleotide exchange factor): acts upstream of or within, IMP PMID:12582118
- MYO2 (myosin 2): acts upstream of or within, IMP PMID:12583918
- VPS11 (tethering complex subunit): acts upstream of or within, IMP PMID:12796286
- FLO8 (Flo8p): acts upstream of or within, IMP PMID:20223293
- YPT72 (Rab family GTPase): acts upstream of or within, IMP PMID:19364843
- EFG1 (KilA-N domain-containing central transcriptional regulator EFG1): acts upstream of or within, IMP PMID:9155024
- RAD32 (DNA-directed DNA polymerase eta): acts upstream of or within, IMP PMID:29907984
- MYO5 (myosin 5): acts upstream of or within, IMP PMID:12455956
- SRV2 (adenylate cyclase-binding protein): acts upstream of or within, IMP PMID:11325951
- CSH3 (Csh3p): acts upstream of or within, IMP PMID:14756779
- GDA1 (guanosine diphosphatase): acts upstream of or within, IMP PMID:12455990

Identifier: GO:0036187
Parent terms: is a regulation of growth of unicellular organism as a thread of attached cells
